Organism: Homo sapiens
Source: ChEA3 tissue library, colon
Content: genes co-expressed with the factor in samples of this tissue

Co-expressed genes (300):
RPS2P32, KRT18P34, ZP1, FKBP1C, TRBV9, TOR1A, RPL7AP6, NDUFB4P1, XXBAC-BPG248L24.12, KLF2P1, LRPAP1, PCDH8P1, MAP10, SFN, RP11-220D10.1, RP11-25H11.1, KRT8P43, DIRAS3, XXBAC-BPG181M17.5, RPS26P11, ANKRD65, HMGB1P48, TZMP1, KRT84, UBA3,
HSPD1P18, RP11-249C24.12, FAM8A5P, EIF4EBP2P2, RP11-655M14.4, GS1-124K5.9, BSG, RP11-356I18.1, RPSAP17, ARHGAP42P3, ALG1L9P, ING2, AC005336.5, TMED9, OR52I2, HINT2, KRT18P64, RARRES2P11, AC079355.1, CDH26, CH507-396I9.7, ANKRD39, SPTSSA, CTA-313A17.2, TPT1P2,
RPS26P2, IER3IP1, AC074367.1, SERPINB8, MSMP, COX7A2, RP11-557J10.3, MED10, CCDC169-SOHLH2, NDUFC1, SCAMP3, GAPDHP58, TMEM126A, TFF3, TNRC18P2, RP11-510I6.2, SNAP23P1, TMX2-CTNND1, HSPB1P1, RP4-635A23.4, RP11-831H9.11, SCGB2A1, NUDT8, IL32, AC096664.2,
TXNP7, CTD-2620I22.2, FEM1AP4, CTD-2666L21.3, IGFALS, INTS15, CCDC106, IGKV1-16, HNRNPA3P4, TRBV10-2, VAMP3, RP11-535M15.2, MESD, SPDEF, AC096664.1, SLAMF9, NUFIP1P1, BOLA2B, NCBP2AS2, PPP1R26P4, RP11-81M19.3, SYCE1L, RP11-347C12.12, ZNF132, DDX11L16,
ESPNP, RASSF9, FXNP2, THAP7, C11orf52, CTC-421K24.1, SBK3, RPS15AP6, HCRT, RP11-567M21.3, SDR39U1, GINM1, RP11-550A18.1, DPP3, CPLANE2, LRRC47, CLYBL, CACNG1, PDIA5, LTC4S, POLE4, PRELID1P4, RAB7B, PPIC, RP11-763B22.11,
RP11-80I15.1, RP11-290O12.1, RP11-259G18.3, SMUG1, PABPN1, RNF121, GAPDHP2, AMD1P3, RPL36AL, POM121B, PRMT7, GPR108, DYNLT2B, EIF1, NTRK1, NRSN2, SLC16A11, SMIM22, ZBTB49, EXOC5P1, RP11-638I8.1, MED31, MYL12B, SPDYE12, PLA2G10,
CLVS1, TPM3P1, RP11-20L24.1, CD320, GSTM5P1, KRT8P34, RHBDF1P1, PSMG2, ISCU, LHPP, SPSB1, MAIP1, IKBKB, ABCC6P1, RNF181, DEDD, DHRS7B, C19orf25, THEM6, DNAJA1P3, GAPDHP40, MRPL32, RHOXF2, AAMP, CWC15,
HMGN1P14, HLA-F, UQCR10, NALF1, COX6B2, CCDC107, PPP1R11P1, IFI27L2, PNLIPRP2, SHLD3, GPR150, PSMB5, RHOXF2B, ZSWIM4, EGLN1P1, SNAPC5, PCYOX1L, MTATP6P11, RWDD3, TBL2, AC108479.2, RP11-296O14.1, NPM1P39, RP11-74E24.2, MTCO1P15,
SPINK2, RP11-111K18.1, GNAS, ANXA2P2, STIP1P3, ARV1, ZNF420, CD99, RP5-878I13.1, RP11-114M5.1, EIF1AY, FSCN1P1, OCIAD2, HSD17B10, SLC66A1LP, ATP6V1F, CLIC4P3, HSP90AB4P, TMEM234, RP11-77G22.2, IDNK, CTC-260E6.2, VPS33B, C5orf15, PDCL,
CBY3, RCE1, MDP1, EFNA4, SLC35E4, IMP3, ANXA2P1, RP11-666O2.4, GADD45G, RP4-738P11.3, ATG4A, IKBKG, KRT8P37, RPSAP1, FKBP7, MTRF1LP1, TNPO1P2, WDR20, RP11-820K3.2, POM121L14P, CCL7, SIK3, RPS3AP25, KIAA0513, BPGM,
PIP5KL1, DORIP1, PDCD2L, TUT1, MRPS18C, TMEM35B, PRSS54, ABI3, PPIB, ACOX3, C15orf61, RP11-444J21.2, SH3GL1, SLC25A5, LYPD6B, SGSH, EDEM2, RP11-295B17.6, GAPDHP63, BCKDHA, ACTR1B, PNPT1P1, ERG28, LGMN, WFIKKN2,
KRT18P31, TRMT112P6, ZDHHC4, IL31RA, RP4-566D2.1, TRAV22, C8orf88, CIB1, BCL2L10, IGKV1-33, IGHMBP2, KRT8P50, CCDC89, HAGH, CNFN, NDUFB2, SPATC1L, DMRTA1, HOXA11, HGH1, RPL15P18, RP11-2G17.1, ACTL10, YBX1P1, AGTRAP

Transcription factor: TCF15 (transcription factor 15)
